Relations of Homo sapiens TOMM20 in MSigDB transcription factor motif sets, through Pathway Commons

TOMM20 has its expression controlled by ELK1; GATA4; PAX2; ZEB1.